Organism: Homo sapiens
Source: Enrichr library PFOCR Pathways 2023
Set type: genes read from a pathway figure of a published paper
Resource: https://pfocr.wikipathways.org/

Genes (9):
- TBC1D4 (TBC1 domain family member 4)
- IRS2 (insulin receptor substrate 2)
- IRS1 (insulin receptor substrate 1)
- AKT2 (AKT serine/threonine kinase 2)
- FOXO1 (forkhead box O1)
- PDK2 (pyruvate dehydrogenase kinase 2)
- INSR (insulin receptor)
- PPP1R3A (protein phosphatase 1 regulatory subunit 3A)
- PDK1 (pyruvate dehydrogenase kinase 1)

Gene list: PMC7881844 F2
Study: PMC7881844
